Gene list: SP in primary somatosensory cortex
Species: Homo sapiens
Database: Harmonizome dataset Allen Brain Atlas Prenatal Human Brain Tissue Gene Expression Profiles
Set type: tissue
Association: gene-tissue associations by differential expression of gene across tissues
Measurement: gene expression by microarray

High expression (412):
GRIK3, NFYA, STAC2, SPSB1, CPVL, ABCA2, TP53I11, TMEM178A, CDH3, TLE4, IFITM5, FGF18, ST18, BACE2, ARL17A, RAET1K, KCTD12, PLEKHA5, GPR63, PPP1R1B, FBXW7, CLDN23, CCDC62, USP6NL, LRRC4,
NMT2, ARMH4, SORCS1, FAM184A, KRABD3, ELFN2, PIK3C2G, PKDCC, STT3B, MYL4, CARMIL1, AGAP11, DAP, IL4R, PIK3C2B, NXPH3, ARG1, DNAAF9, NUAK1, CIDEA, FAM47B, ATP2B2, TTLL2, USP32P2, ASAP1,
OSBPL6, OR11H1, CHGA, CTSE, HAS3, GUCY2C, GCG, TRPM3, IDO2, EPB41L4A, SYT6, FAM181B, PDZD2, ADTRP, DOCK9, NUTM2F, MGLL, GPR37, OSBPL10, TMEM171, WASF1, TM6SF1, DOK6, KRT1, CYP26A1,
TMT1B, ZMYND8, MLIP, ARHGAP44, NLGN1, USP2, KIAA1217, CFHR5, FCAR, LRRC37B, VRK2, CEBPB, HS3ST4, ZNF418, PHACTR3, OR52B6, PTGS2, SCAPER, PLEKHH2, RBFOX3, RPRML, NCKAP1, MAP3K8, MYO1E, FREY1,
PLCL2, KAZN, LINC01205, DSEL, NPR3, PXYLP1, NPBWR2, BCL11A, UNC13C, SIPA1L1, ANKRD33B, CTNND2, PLPPR1, VNN2, SOX15, DPP10, TTF1, LSM11, CIPC, COL16A1, CD1D, DKK1, FAM81A, PDE8B, SOCS6,
NPTX1, SENP7, BRPF3, PROM1, HCRTR2, TMEM74, ANGPTL5, FANCE, ETV6, HPS4, HRH2, TSKU, SLC66A3, XKR7, AGAP1, COMMD2, NAV2, PNMT, RAP2A, LRIF1, CCDC71L, NUMB, PCK2, LMO7, AKAP7,
CTTNBP2, CHPT1, ATP8B2, TMEM184B, NREP, NDST1, DSCAML1, CCSAP, SGMS1, MAML2, PRKAR2B, IAPP, NGEF, STIM2, MEIOC, PLAUR, ADRA2A, PDXDC2P, ZDHHC22, OSBPL1A, CBS, ZC3H12D, ITGB3, HBZ, HBA2,
GYPA, HBA1, MARK1, RGS6, ANKRD13C, MGC12916, PRICKLE2, PCDH11Y, SHTN1, SPOP, OR5M9, ART3, UBE2O, GK2, PIK3CB, RFLNA, RNF125, ADGRB2, MYC, EFNA1, KCNF1, ADCY1, SLC28A3, UTY, MRPS6,
AXIN2, ULK3, CEP68, COL15A1, SLC30A7, SLC26A4, IARS1, A4GALT, CDC42BPA, GPR139, ABCA8, KLHL32, UBXN7, RBPJ, LRCH1, COL26A1, RFLNB, CDH10, PLIN4, BICRAL, GDF15, CARD10, BAIAP2, HECW2, IPO5,
GARNL3, KBTBD11, H2AJ, SLC4A1AP, TBC1D8, DHRS9, PRKCE, TNIK, PCDH11X, RYR3, KCNA6, ABI3BP, GHRL, TSPAN18, FAM187B, NTMT2, TMEM150B, UVRAG, RRN3P3, MAP4K3, CLTCL1, WNT7B, GFPT2, AFDN, SLIT1,
ITPK1, CDK13, SVOPL, SBDSP1, PPARD, FLJ30901, NCEH1, SSBP3, YLPM1, ALAS2, RTF1, LOC645195, CRYM, XPR1, RBFOX1, LDAF1, TMEM51-AS1, GALR2, BICD1, CFHR4, ZNF146, FCHO2, REV1, FAM3C, ASPHD2,
FREM1, HTR2B, NFIB, CARTPT, PPIP5K1, PIKFYVE, ANKS6, SOX5, FKBP5, KHDRBS3, B3GNT2, SEZ6, NIN, ZNF385D, CGB5, DPP4, ZNF225, SLC4A5, SRPK2, OLFML2B, KCNJ4, PARM1, LINC02907, PPP1R12B, MTPAP,
RPL31P11, ZNF575, TBR1, KIAA0753, PSMA8, RBPJP6, HSFX1, NCOA6, ZIM2, STARD13, RGS7, NT5DC1, LMO3, TRMT9B, SH3GL1, GYPB, PIP4K2A, CPLX1, SPATA19, CBLB, RBM5, CRIPAK, TEX11, SLITRK1, AFTPH,
PROM2, PDZK1IP1, HTR1A, PDXDC1, LINC00304, POTEA, EMX1, NOC2L, PLK2, PDK2, KRT33B, HIP1R, SLC17A7, TECTA, TNFSF4, JCAD, TAS2R20, FBXL17, PRINS, PLEKHG7, HBM, SERTAD2, PRICKLE1, HSPA12A, TMEM108,
MYH1, STARD5, GPD1L, SSX2IP, BCAP29, LOC100129321, SPSB4, CSGALNACT1, GPR22, NR4A2, MICAL2, WASHC2C, TXNDC16, FANCL, LINC01061, COLQ, NRL, NPY, FNBP4, SNTG2, UTP25, ANKRD12, MCU, SERPINB10, TANC2,
ACTA1, SMG1, GCNA, SH2D4A, FAM106A, ANKRD31, ACVR1C, PPM1L, BICD2, ZNF267, AQP10, LRATD2, HBB, SKIDA1, COL19A1, CD3D, HP1BP3, ZNF385B, PKP4, CRY1, PHF3, LRP1B, SLC35F1, CHML, EFNA5,
DOCK4, TNFRSF10C, TMEM167B, KCTD21, PRKACB, MAN2A2, RWDD2A, GPRIN3, ARHGEF12, PCSK9, ADAT2, DGKI

Low expression (240):
DNALI1 COQ5 LOC388955 TMEM220 UBE2F MEIG1 PRRG1 ELP6 AGBL5 ABHD5 RPN1 PRDX5 HDDC2 MRPL23 CYSTM1 NOTCH4 STAP2 MAPK10 WBP1 TPGS2 NDUFB2 SERF2 FIS1 HIF1AN PRELID1P1
LOC729859 TMEM106C ZNF790 FZD1 MRPS15 ZFAND4 UQCR11 RAD51B FAHD2A RELB IVD TC2N DNAJC4 NR1H3 NEDD8 SND1 TMEM164 GCNT2 UQCC5 COPS9 PSPH DCTD SCLY TMEM47 C2orf92
MRPL27 NAXE AKR7A2P1 HAX1 UBL5 TJAP1 EMG1 MOV10L1 CLCN2 LOC100128775 TIMM13 HMGN5 VEGFB BORCS8 ARHGAP22 FAR1 NDUFA13 RASSF4 ILK WWOX RIGI CHID1 C1orf122 FOLH1 MPV17L
ALYREF CENPS CDK14 SLC4A11 APOO DPH3 RAD9B FOXJ1 MYL6 FAM3A KIF6 EDEM2 NRP1 SPACDR GSTP1 MEA1 TACO1 TMEM230 SLC10A4 CHLSN ZP1 LOC100132831 LOC124685 C12orf60 SLC6A16
FANCF RGS3 CIAO2B TMEM218 GPR108 MROH8 AGPAT3 RPS19BP1 LAMTOR5 LOC645166 SPANXA1 ATP8B1 LINC00421 PRMT6 AKR7L PEBP4 GSG1 TMEM42 TUSC2 KIRREL2 OGFRL1 AKR7A2 FUT4 TXNRD3 DAD1
POC5 GPC1 NUDT22 PIAS3 LINC01590 CHIC2 DARS1 SNX33 C3orf52 LOC100288798 PRSS30P PGK1 CCDC89 GNA14 SORD LRATD1 FUT8 TMEM141 C1QTNF9B TM9SF1 TARS1 TOX2 CARD19 NUTF2 TAMALIN
SPA17 LOC100131785 FAM86B1 MAPK4 IFT70B KLK5 SH3RF1 YES1 SSNA1 ELOVL6 IKBIP C11orf97 VEPH1 MTNAP1 TRPT1 ADAM9 TMEM165 ODF2 TRMT112 HSBP1 KLK10 NUDT17 SMYD2 TXNDC17 GASK1B
LOC730098 APEH DYRK4 AKR7A3 TXN2 MYOZ1 ARHGEF35 LARS2 ZNF717 SEMA3D NTAN1 STOML2 MIA MRPS25 FAHD2B AP1S2 RLN2 PALS1 GFUS CCDC13 FLRT3 TMEM208 CBR1 GPR158 SCPEP1
NIPSNAP2 PIN1 CXCL12 LEPROT SMIM19 DIS3L2 TMEM196 NDUFB7 KITLG SBSPON TIMCC CELSR1 CIMAP3 CEMP1 TNFRSF10B NDUFB6 ALDH7A1 NMU MOBP LSM7 TOM1L1 PARVA PTTG1IP ZDHHC15 ATP5MF
ARL6IP4 ARID5B HSPE1P7 INO80C ASL TMTC2 REXO2 UBE2L3 LIFR FAM86B3P SLC4A2 SYT17 NDUFA2 SAMD3 PTER
